Organism: Homo sapiens
Source: miEAA, miRTarBase mature

microRNAs (13):
hsa-miR-484, hsa-miR-506-3p, hsa-miR-3127-3p, hsa-miR-320a-3p, hsa-miR-6809-5p, hsa-miR-1343-5p, hsa-miR-182-5p, hsa-miR-485-5p, hsa-miR-4640-3p, hsa-miR-214-3p, hsa-miR-6756-3p, hsa-miR-124-3p, hsa-miR-939-5p

microRNA set: FLOT1
